adenosine metabolic process
Macaca mulatta, Gene Ontology annotations

The chemical reactions and pathways involving adenosine, adenine riboside, a ribonucleoside found widely distributed in cells of every type as the free nucleoside and in combination in nucleic acids and various nucleoside coenzymes.

Identifier: GO:0046085
Synonyms: adenosine metabolism
Parent terms: is a purine ribonucleoside metabolic process
Child terms with annotated genes: adenosine catabolic process (4)
Aspect: biological process
Evidence codes: IBA biological aspect of ancestor; IEA electronic annotation

Genes annotated directly (5):
- ACP3 (acid phosphatase 3): involved in, IEA
- ADA (adenosine deaminase): involved in, IEA
- BLOC1S6 (biogenesis of lysosomal organelles complex 1 subunit 6): involved in, IEA
- NT5C1A (5'-nucleotidase, cytosolic IA): involved in, IBA
- NT5C1B (5'-nucleotidase, cytosolic IB): involved in, IBA

Further genes annotated to more specific terms (3):
ADA2, MAPDA, XDH
